Factor: zen (zerknullt)
Organism: Drosophila melanogaster
Source: GTRD 18.06
Method: at least one ChIP-seq meta-cluster of the factor in the promoter, -1000 to +100 bp from the transcription start site

Bound genes (1364):
14-3-3epsilon, 4E-T, Abcd1, Abl, Abp1, Ac78C, Acbp3, Ack, Acsl, Actn, Actn3, Adar, ADD1, Adf1, Aduk, Afg3l2, AGO2, Agpat1, Agpat2, Agps, agt, AIMP2, Akt, alien, AlkB,
Alp12, alpha-Est1, alpha-Man-IIb, alpha-Spec, alt, Ama, amos, Amph, amrt, Ance, anchor, anne, AnxB11, Apc, Appl, Aptx, Arf4, Arl4, Arl5, Arl8, Ars2, Art2, Asator, AspRS, asRNA:CR43957,
asRNA:CR44093, asRNA:CR44368, asRNA:CR44592, asRNA:CR44962, asRNA:CR44982, asRNA:CR45479, asRNA:CR45891, asRNA:CR45912, asRNA:CR46005, Ate1, Atg16, Atg3, Atg8a, atl, Atpalpha, ATPsynbeta, ATPsynC, ATPsynD, Atx-1, Atxn7, ave, baz, bcd, bcn92, bdwf,
beat-Ia, ben, Bet1, BG642312, bib, bic, Bicra, blot, blp, bmm, BNIP3, bon, bonsai, BORCS7, borr, Bre1, bru1, brv3, Bsg, BTBD9, btd, BthD, bug, bun, bves,
bys, cactin, CAH7, CAHbeta, CalpA, CalpB, Cals, CaMKII, cana, Cand1, caps, CASK, cav, Ccdc114, CD98hc, Cdc27, Cdc37, CdGAPr, cdi, Cdk12, Cdk2, Cdk9, Cep164, Cerk, CG10011,
CG10026, CG10035, CG10139, CG10177, CG10418, CG10445, CG10462, CG10466, CG10470, CG10565, CG10602, CG10731, CG1074, CG10802, CG10804, CG10874, CG10898, CG10904, CG10948, CG10973, CG10979, CG11018, CG11030, CG11050, CG11076,
CG11089, CG11180, CG11211, CG11267, CG11360, CG11413, CG1142, CG11444, CG11608, CG11617, CG11857, CG11964, CG12009, CG12054, CG12106, CG12128, CG12159, CG12213, CG12236, CG12362, CG12420, CG12547, CG12708, CG12811, CG12849,
CG12863, CG12986, CG13005, CG13016, CG13018, CG13029, CG13077, CG13085, CG13096, CG1317, CG1324, CG13380, CG13427, CG13430, CG1344, CG13454, CG13531, CG13599, CG13653, CG13654, CG13671, CG13713, CG13893, CG13949, CG13962,
CG14043, CG14074, CG14104, CG14130, CG1416, CG14427, CG14645, CG14667, CG14762, CG14770, CG14860, CG14903, CG14915, CG14937, CG14968, CG15012, CG15014, CG15025, CG15213, CG15445, CG15480, CG15517, CG15646, CG1571, CG15715,
CG15717, CG15771, CG15876, CG15908, CG15916, CG1607, CG16700, CG16779, CG16812, CG16815, CG16888, CG16890, CG16903, CG17065, CG17207, CG17233, CG17271, CG17486, CG17490, CG17528, CG17574, CG17597, CG17598, CG17600, CG17681,
CG17768, CG17883, CG18081, CG1812, CG18130, CG18418, CG18476, CG18528, CG18549, CG18659, CG18661, CG18749, CG1902, CG1951, CG1998, CG2006, CG2201, CG2246, CG2321, CG2685, CG2694, CG2765, CG2889, CG2915, CG30289,
CG30338, CG30389, CG30394, CG3040, CG30427, CG30428, CG3065, CG31021, CG3104, CG3107, CG31195, CG31381, CG31441, CG31457, CG31510, CG3163, CG31676, CG31729, CG31886, CG31908, CG31922, CG32264, CG32344, CG32409, CG32579,
CG32638, CG33062, CG3309, CG33169, CG33170, CG33177, CG33217, CG33228, CG33272, CG33307, CG33331, CG33332, CG33465, CG33494, CG33640, CG33672, CG33679, CG33722, CG34007, CG34015, CG34054, CG34133, CG34214, CG34224, CG34231,
CG34345, CG34355, CG34417, CG3638, CG3651, CG3652, CG3698, CG3702, CG3744, CG3760, CG3777, CG3808, CG3862, CG40045, CG40191, CG4020, CG4022, CG4036, CG41128, CG4174, CG42271, CG42307, CG42553, CG42613, CG42637,
CG42680, CG42699, CG42714, CG42748, CG42806, CG42832, CG42851, CG4293, CG4294, CG43273, CG43293, CG43725, CG43844, CG4440, CG45085, CG45088, CG4622, CG46280, CG46281, CG46312, CG46339, CG4702, CG4751, CG4806, CG4927,
CG4949, CG4970, CG4991, CG5004, CG5056, CG5087, CG5196, CG5235, CG5273, CG5339, CG5439, CG5478, CG5569, CG5611, CG5888, CG5986, CG6040, CG6073, CG6191, CG6465, CG6479, CG6621, CG6685, CG6693, CG6788,
CG6966, CG6983, CG7156, CG7215, CG7227, CG7332, CG7369, CG7386, CG7544, CG7546, CG7611, CG7650, CG7655, CG7692, CG7706, CG7707, CG7739, CG7741, CG7785, CG7841, CG7878, CG7879, CG8026, CG8089, CG8128,
CG8149, CG8152, CG8173, CG8176, CG8188, CG8249, CG8298, CG8321, CG8326, CG8635, CG8654, CG8861, CG8924, CG8929, CG8960, CG8993, CG9135, CG9168, CG9205, CG9380, CG9406, CG9410, CG9515, CG9577, CG9609,
CG9626, CG9636, CG9667, CG9674, CG9776, CG9784, CG9917, CG9945, CG9988, CG9992, Chd3, CheA84a, CheB93a, CheB93b, Chi, chico, chif, chm, chn, Chpf, Chro, Cht7, ci, cib, ck,
CkIIalpha-i3, CkIIbeta, ckn, Cks30A, Clc, ClC-c, cmet, Cnep1r2, Cnx99A, Con, Coprox, corto, COX4, COX5A, COX5B, Cpes, CR14117, CR33222, CR43240, crc, CrebB, CREG, Creld, crp, Crtc,
CSN1b, CSN6, Cth, CtsB, Cubn2, Cul1, Cul5, CycB, CycD, CycT, Cyfip, cyp33, Cyp40, Cyp6a22, cype, cyst, Cyt-c-p, D1, D19A, D19B, D2hgdh, dac, dachs, daed, Dap160,
Dcr-2, DCTN4-p62, Desat1, Dgkepsilon, dgo, Dh44, Dhdds, dia, Diap2, DIP1, disco, Dlg5, dlt, dmt, DnaJ-1, DnaJ-H, dnk, dnr1, dock, dod, dom, Dph2, Dph4, Dpit47, Dpm3,
Dr, drk, Dronc, Drsl5, dsx, Duba, DUBAI, dunk, Dus1, Dyb, Dys, E(bx), E(Pc), e(y)3, E(z), Eaf, Eaf6, Eato, Edem2, Edg84A, EDTP, eEF1alpha1, eEF1delta, eEF1gamma, eff,
Egfr, Ehbp1, eIF2Bbeta, eIF3a, eIF3f1, eIF4B, eIF4E1, eIF4E6, eIF4H1, eIF5, Elba2, Elba3, elg1, emb, EndoGI, Enoph, Eo, Ero1L, Evi5, ewg, exd, exex, ey, fal, FAM21,
fand, Fas1, FBgn0001981, FBgn0015393, FBgn0027885, FBgn0028974, FBgn0035987, FBgn0037636, FBgn0038639, FBgn0052226, FBgn0058178, FBgn0082953, FBgn0263740, FBgn0263755, FBgn0264751, FBgn0265193, Fdx2, Fkbp12, Fkbp39, Fkbp59, fliI, fne, fs(1)K10, ftz, fy,
Gbeta13F, GC1, GCC185, GCS2alpha, gdl, gdl-ORF39, geko, Gga, Girdin, Gk2, GLaz, GlcAT-S, glo, Gnf1, Gnptab, gnu, goe, Golgin245, Gp150, Gpat4, Gprk1, grp, Grp170, GstD11, GstD8,
Gug, gw, Gyc76C, gzl, H15, Hacd2, ham, hang, Haspin, Hcf, hd, heph, HERC2, hid, Hil, Hip1, HmgD, Hmt-1, Hmt4-20, hng1, Ho, HP1D3csd, HP5, Hph, hpRNA:CR18854,
hrm, Hsc70-4, Hsl, Hsp68, HSPC300, hth, htk, HtrA2, hts, HUWE1, Hydr1, hzg, ics, Ide, IFT46, IFT52, indra, Ing3, Ino80, InR, insv, IntS3, inv, Ipk1, Ir60b,
Ire1, Irk3, Irp-1A, Isha, Iswi, jar, Jon65Ai, Jra, jvl, Kap-alpha1, Kaz, Kdm3, Kdm4B, kek4, key, kis, KLHL18, Klp3A, kni, koi, KP78a, KP78b, kri, kz, l(2)05714,
l(2)gl, l(2)k05819, l(2)k09022, l(2)SH0834, l(3)04053, l(3)87Df, l(3)L1231, l(3)mbn, lace, Lap1, Lapsyn, Larp4B, lbe, lbk, lds, lectin-22C, Letm1, lgs, lilli, lin, lin-52, lncRNA:bxd, lncRNA:CR33963, lncRNA:CR42657, lncRNA:CR43130,
lncRNA:CR43148, lncRNA:CR43241, lncRNA:CR43242, lncRNA:CR43285, lncRNA:CR43314, lncRNA:CR43356, lncRNA:CR43654, lncRNA:CR43686, lncRNA:CR43870, lncRNA:CR43887, lncRNA:CR43990, lncRNA:CR44092, lncRNA:CR44103, lncRNA:CR44294, lncRNA:CR44415, lncRNA:CR44440, lncRNA:CR44441, lncRNA:CR44504, lncRNA:CR44539, lncRNA:CR44662, lncRNA:CR44712, lncRNA:CR44719, lncRNA:CR44726, lncRNA:CR44809, lncRNA:CR44814,
lncRNA:CR44966, lncRNA:CR45153, lncRNA:CR45181, lncRNA:CR45444, lncRNA:CR45465, lncRNA:CR45472, lncRNA:CR45530, lncRNA:CR45539, lncRNA:CR45593, lncRNA:CR45632, lncRNA:CR45670, lncRNA:CR45673, lncRNA:CR45700, lncRNA:CR45725, lncRNA:CR45906, lncRNA:CR45915, lncRNA:CR46003, lncRNA:Hsromega, lncRNA:iab8, lncRNA:marge, Lpt, Lrp4, Lsd-1, lva, mad2,
Maf1, Magi, MAN1, MAPk-Ak2, Mapmodulin, mars, mask, Mat1, mbc, MBD-R2, Mcm3, Mcm7, Mcr, MED26, MED30, Meltrin, MESR3, Mfe2, MFS10, MFS17, Mgat4a, mi, MICAL-like, mid, mIF2,
milt, mino, mio, mip120, mir-10, mir-286, mir-3, mir-309, mir-4, mir-4977, mir-4981, mir-5, mir-6-1, mir-995, mir-iab-4, Mkp3, MME1, mnb, MnM, Mob4, mod(mdg4), modSP, Mondo, Mpc1, Mppe,
MRG15, Mrm2, MRP, mRpL1, mRpL11, mRpL13, mRpL19, mRpL4, mRpL45, mRpL47, mRpL55, mRpS31, mRpS6, Mrtf, mrva, MSBP, msi, msl-2, msps, mtd, MTF-1, mthl14, Mtl, muc, mus301,
mus312, Mvk, myo, Naa60, nan, Naus, Ncoa6, ND-15, ND-AGGG, ND-B14.5A, ND-B8, ND-PDSW, Ndc1, Ndc80, nej, nemy, nes, Nf-YB, Nf-YC, Nf1, Nhe3, Nin, Nipped-B, NK7.1, Nmda1,
nmo, nocte, nod, noi, Non2, nonA-l, Not3, Np, Npc1a, Nrg, nrv2, Ntf-2, NTPase, nudC, nuf, Nufip, numb, Nup153, Nup358, Nup44A, Nup98-96, nxf4, Oatp30B, Obp47b, obst-A,
Odj, Ogdh, ohgt, olf413, Or67b, Orc4, Orc6, Oseg5, Osi8, ova, ox, OXA1L, p120ctn, pAbp, Paip2, Pak, pan, par-6, pasi2, Pask, Patj, Patr-1, Patsas, pbl, Pc,
Pcf11, Pcif1, PCNA, pds5, PEK, Pep, Pepck2, Pfdn6, Pfrx, Pgi, Pgk, Pgls, ph-d, ph-p, Phb2, Phf7, PhKgamma, Phm, phu, PI31, Pi4KIIIalpha, pico, PIG-L, PIG-P, PIG-T,
PIG-Wb, Pih1D1, pim, Pink1, Pino, pins, pk, Pka-C1, Pka-R2, pkaap, Plap, PlexB, Pli, pll, PMCA, Poc1, Pof, PolA1, PolI, Polr1F, Polr1H, Polr2I, Polr3A, Polr3H, Pomp,
pont, Pop4, porin, Pp2A-29B, Pp4-19C, PpV, prage, PRAS40, prd, pre-mod(mdg4)-AA, pre-mod(mdg4)-B, pre-mod(mdg4)-G, pre-mod(mdg4)-H, pre-mod(mdg4)-I, pre-mod(mdg4)-J, pre-mod(mdg4)-K, pre-mod(mdg4)-L, pre-mod(mdg4)-N, pre-mod(mdg4)-O, pre-mod(mdg4)-P, pre-mod(mdg4)-T, pre-mod(mdg4)-Z, prg, PRL-1, prod,
Prosalpha5, Prosalpha6, Prosap, Prosbeta5, Prp6, Prtl99C, Prx5, ps, psidin, PSMG1, Pten, pths, Ptip, Ptp99A, Pus1, pyd, pygo, QIL1, Rab2, Rab26, Rab4, Rab8, RabGGTa, RabX1, Rad1,
Raf, Rai1, Rala, Ran, raskol, Rat1, raw, Rbm13, Rca1, Rcd-1, rdx, Reck, ReepB, Reg-2, Remo, repo, retn, Rev1, RfC38, RFeSP, Rhau, rhea, rho-7, RhoBTB, RhoGAP19D,
RhoGAPp190, ric8a, RIOK1, Rm62, RnrS, ro, rod, roq, Rox8, RpL12, RpL21, RpL22, RpL23, RpL3, RpL30, RpL40, RpL5, Rpn1, Rpn10, Rpn12, Rpn6, RpS14a, RpS15, RpS16, RpS17,
RpS20, RpS21, RpS23, RpS3A, RpS4, RpS6, Rpt2, Rrp47, Rrp6, Rtnl1, Rubicon, S6k, S6KL, SAK, salm, Sap-r, Sap30, Sar1, sav, Sbds, sbr, SCaMC, scaRNA:MeU5-C46, SCCRO, SCCRO4,
Scgalpha, Scm, ScpX, scramb1, Scsalpha2, SdhAL, sdt, Secp43, sei, Sema2a, Set, Set1, Set2, Setx, Sf3b3, Sfmbt, Sfxn2, Sgs3, shn, Sik3, sim, Sin3A, sina, sip2, Sirt1,
Sirt6, Sirup, sisA, siz, skd, Ski6, SkpA, SkpB, sktl, slam, Slc25A46a, sli, sll, Slmap, slp2, Slu7, smash, SMC1, smg, Smg5, Smu1, Smyd4-4, SNCF, sncRNA:204, sncRNA:641,
SNF4Agamma, snoRNA:185, snoRNA:Me18S-A425, snoRNA:Me18S-A469, snoRNA:Me18S-C1096, snoRNA:Me18S-C1366, snoRNA:Me28S-A1322, snoRNA:Me28S-A2113, snoRNA:Me28S-C3227a, snoRNA:Me28S-C3227b, snoRNA:Me28S-U1848, snoRNA:Me28S-U3344a, snoRNA:Or-aca2, snoRNA:Psi18S-1086, snoRNA:Psi18S-1295, snoRNA:Psi28S-2562, snRNA:U2:14B, snRNA:U4:38AB, snRNA:U4:39B, snRNA:U5:14B, snRNA:U5:23D, snRNA:U5:63BC, Socs16D, Socs36E, solo,
Sos, sowah, SoxN, Spase22-23, Spf45, spg, Spn28Db, spo, SppL, Spt-I, squ, SREBP, Ssl1, Start1, stas, step, stet, Stim, stl, Su(dx), su(Hw), Su(z)12, Su(z)2, Svil, Sws1,
sxc, Syx16, Syx1A, T48, Taf1, Taf12, Taf2, tant, Task6, tay, Tbc1d15-17, TBPH, Tcs6, Tdrd3, tefu, tej, TfIIA-L, TfIIA-S, TfIIEalpha, TfIIS, Tgi, ThrRS, Tim17b, Tim17b1, Tip60,
Tis11, tkv, tld, Tlk, tll, Tmep, tmod, toc, Top2, Top3beta, toy, trbd, trh, trio, Trl, tRNA:Asn-GTT-1-1, tRNA:Asn-GTT-1-2, tRNA:Glu-TTC-1-4, tRNA:iMet-CAT-1-3, tRNA:Lys-CTT-1-7, tRNA:Lys-CTT-1-8, tRNA:Pro-CGG-2-3, tRNA:Ser-TGA-1-1, tRNA:Ser-TGA-2-1, tRNA:Trp-CCA-2-4,
tRNA:Val-CAC-1-1, Trp1, TrpRS, Trs20, Trx2, Tsen34, tsg, Tsp96F, tsr, TTLL5, tty, tun, tutl, twin, tyf, tzn, U3-55K, Uba1, UbcE2H, Ube4B, Ubi-p5E, ubl, Ublcp1, Ubr1, udt,
Ugalt, Ugt316A1, Ugt36A1, Uhg5, uif, Ulp1, unc, Unc-115a, unc-4, unc-5, Unc-76, Upf2, UQCR-14, UQCR-6.4, UQCR-Q, Uros1, ush, usp, Usp2, Usp32, Usp47, Utx, vas, vers, vg,
Vha100-2, Vha16-1, Vha26, VhaAC45, viaf, vig2, vlc, Vml, Vps13D, Vps16A, Vps20, Vps60, vtd, wake, wap, Wbp2, wcy, wdb, wnd, wol, wrd, Wsck, wuho, xit, Xpc,
XRCC1, yellow-e3, yki, Yod1, Z600, zen, zen2, zf30C, zfh2, Zip42C.1, Zip99C, Zir, ZnT63C, Zw10
